Organism: Homo sapiens
Source: Alliance of Genome Resources disease annotations
Evidence codes: IAGP association of genotype and phenotype

Associated genes (1):
- MED12 (mediator complex subunit 12): implicated, IAGP PMID:23395478; IAGP

Further genes annotated to more specific terms (1):
KAT6B

Disease: Ohdo syndrome
A syndrome that is characterized by blepharophimosis, ptosis, dental hypoplasia, hearing impairment and intellectual disability.
Identifier: DOID:0060289
Synonyms: Blepharophimosis Syndrome Ohdo Type; mental retardation, congenital heart disease, blepharophimosis, blepharoptosis and hypoplastic teeth; Ohdo Blepharophimosis syndrome; Ohdo-Madokoro-Sonoda syndrome; tetra-amelia, ectodermal dysplasia, and lacrimal duct abnormality
Parent terms: is a ptosis; is a blepharophimosis; is a intellectual disability; is a congenital heart disease; is a ectodermal dysplasia; is a syndrome; is a Ectromelia
Child terms with annotated genes: Ohdo syndrome, SBBYS variant (1)
